Organism: Homo sapiens
Source: ChEA3 tissue library, all tissues
Content: genes co-expressed with the factor in samples of this tissue

Co-expressed genes (300):
MTTP, GBA3, MOGAT2, PRAP1, ALDOB, CREB3L3, NR1I2, KHK, SLC39A5, CDHR2, CLRN3, CYP2C18, SELENOP, CES2, OTC, ENPEP, MYO1A, MEP1A, CDHR5, ACE2, CYP4F12, CYP4F2, XPNPEP2, SLC6A19, SI,
FABP2, RBP2, CLCA1, NAT2, APOBEC1, GUCA2A, SLC7A9, DEFA6, SLC5A1, SLC2A2, HNF4A, SLC23A1, SLC5A9, UGT2A3, SLC28A1, SLC10A2, C1orf115, CPO, BTNL3, TMIGD1, DPEP1, CCL15-CCL14, MEP1B, ACSL5, A1CF,
DEFA5, AMN, UGT2B7, SEC16B, FABP6, ANPEP, PCK2, FABP1, SLC13A2, VIL1, AKR7A3, AOC1, GUCY2C, PBLD, SLC15A1, PLS1, EPS8L3, TM4SF20, C11orf86, CCL25, AADAC, PTPRH, CYP2J2, MUC17, ENTPD8,
BTNL8, HNF4G, TMEM82, ACE, PAH, PRR15L, ITLN2, DGAT1, PLA2G12B, MISP, C2, NHERF4, PHGR1, PCK1, ISX, ADH6, CPB2, SLC51B, MALRD1, APOA4, CHP2, ALB, HHLA2, ABCG8, HKDC1,
ENTPD5, G6PC1, TSPAN8, GLYCTK, GUCA2B, SLC5A12, CYP2C9, TMEM253, C17orf78, APOC3, NAALADL1, SLC17A4, CDH17, APOH, MUC13, CDX1, SPINK4, SERPINA1, REG3A, ANGPTL3, DMBT1, ADGRG7, RP11-400G3.5, DHRS11, LGALS4,
F2, PLA2G2A, DPP4, OLFM4, CFB, KRT20, FGL1, UNC5CL, TUBAL3, C5, MAT1A, ORM2, F11, BAIAP2L2, MUC3A, GPA33, MAOA, ZG16, PLG, GJB1, FGA, USH1C, FAM3B, SEMA4G, AMBP,
ADH1C, RP11-407N17.3, FMO5, SERPINF2, CIDEB, FGB, CDX2, ASGR2, VNN1, SLCO1B1, TF, MGAM, APOC4-APOC2, RNF128, ALPI, HGD, ITIH3, SULT1A2, LRRC66, C8A, UGT2B10, SERPIND1, SLC46A3, MBL2, GNA11,
TDO2, PROC, PPP1R14D, TRIM15, ABCC6, C4A, ITIH2, AKR1C4, SERPINA4, F9, CLDN15, UGT2B4, AFM, F13B, KNG1, SAA4, ITIH4, C8B, ORM1, REG4, MALL, APOB, SDCBP2, HP, CFI,
TMEM37, CYP3A4, PLB1, BAAT, HSD17B11, HAO1, TM6SF2, MTARC2, BHMT2, ITIH1, ACY1, SLC3A1, ADAMDEC1, SLC39A14, EPCAM, FTCD, ACSM5, MTND4P20, UGT1A4, IL22RA1, SERPINC1, ABCG5, GSTA1, CUBN, UGT1A1,
FGG, SLC22A1, AGT, TINAG, TMEM176A, VTN, SMLR1, ERICH4, ANG, AGXT, C6, INHBC, KCNJ13, C4BPA, HABP2, HPR, TM4SF5, CYP2C8, C3, MST1, SLC13A1, ARG1, SEPHS2, AKR1C3, ACSM2B,
UGT2B15, ENPP7, HSD11B2, PON1, HSD17B6, CDC42EP5, EHHADH, AGXT2, MLXIPL, ACOX2, PRODH2, EPHX2, HPX, CCDC68, TKFC, REEP6, AOX1, ABCG2, CFHR5, TMEM45B, B3GALT5, ABCB4, MAOB, HPD, C9,
HRG, OAT, CYP8B1, RP4-608O15.3, DPYS, CAPN5, SLC38A3, CYP2E1, F5, SULT2A1, GPT, SLC22A7, ACOX1, UGT1A5, HAO2, ADH1A, CP, UBD, FUT3, TFF3, APOA5, MYO7B, PLGLB2, RAB17, CFHR2

Transcription factor: NR1H4 (nuclear receptor subfamily 1 group H member 4)
